Proliferative glomerulonephritis
Homo sapiens, Enrichr library PheWeb 2019

Set type: genes mapped to variants associated with a trait
Resource: http://pheweb.sph.umich.edu/

Genes (10):
SH3PXD2B, ARHGEF18, TSLIG3A, TSHZ2, POM121L12, SYT3, IL1RAPL1, KCNJ3, RPLP1, CTD-2207O23.3
